# cellular response to isoquinoline alkaloid

Organism: Homo sapiens
Source: Harmonizome dataset GO Biological Process Annotations 2023
Set type: biological process
Association: gene-biological process associations from curated gene annotations
Measurement: association by literature curation

Any process that results in a change in state or activity of a cell (in terms of movement, secretion, enzyme production, gene expression, etc.) as a result of an isoquinoline alkaloid stimulus. An isoquinoline alkaloid is any member of a group of compounds with the heterocyclic ring structure of benzo(c)pyridine which is a structure characteristic of the group of opium alkaloids. (Gene Ontology, GO_0071317)

Genes (2):
- ADCY8 (adenylate cyclase 8)
- PPP1R9B (protein phosphatase 1 regulatory subunit 9B)

Link: http://amigo.geneontology.org/amigo/term/GO_0071317
